Organism: Mus musculus
Source: miEAA, miRBase Seed family mature

microRNAs (1):
- mmu-miR-1892

microRNA set: UUUGGGG
